RXRB (retinoid X receptor beta)
Homo sapiens, ChEA3 tissue library, heart

Content: genes co-expressed with the factor in samples of this tissue

Co-expressed genes (300):
RING1, PRR14, ANAPC2, NAXD, GORASP1, ATP6AP1, PEF1, CDIPT, COPS7A, RRAGA, CAPNS1, CDC37, SH2B1, UBL7, WDR83OS, FAM234A, DCTN3, TPD52L2, TESK1, CD99L2, ZFTRAF1, MRPL43, AGPAT1, GDI1, ZFYVE19,
RELA, GLI4, CHMP7, STX10, APH1A, USP20, RTL8C, TMEM175, CUEDC2, VPS28, SDF4, ZER1, UBAC2, UBAP1, TADA3, DXO, TRIM3, ARHGAP1, TYK2, ACTR1A, MAPK3, PSMD13, YJU2B, TUBG2, NFKBIL1,
RBCK1, PPP1R11, LAMTOR1, TAX1BP3, ACTR1B, RGL2, NPEPL1, FAM3A, UROS, NUCB1, VPS26B, NKIRAS2, SZRD1, SPATA20, C11orf68, TBC1D17, DPP7, GNA11, URM1, DGCR6L, WDR45, CYB5R3, IDH3G, TATDN2, FASTK,
AKT1S1, SPSB3, B4GALT3, SEC24C, HMGCL, TMEM109, PGAP3, IVD, SSH3, WRAP73, R3HCC1, TMEM222, PIGT, CTDSP1, AIP, ERCC1, VPS39, GIPC1, SELENOO, IGHMBP2, PMPCA, ARL8A, ARRDC1, PAF1, LCAT,
PHF1, MIGA2, GUK1, SLC35A4, PARP3, BCS1L, ZFPL1, ERI3, RABGGTA, MAP2K2, CLPTM1, SSU72, CARS2, TNIP1, CDK9, TRAPPC3, LZTR1, EXOC3, PPP1R7, ZNF580, URGCP, CUEDC1, PREB, SLC25A28, CCS,
AUP1, SNAPIN, PEX5, TMEM115, HSD17B10, BTBD6, BCL2L2, RHOC, TERF2IP, DYNLRB1, ZNF319, PSMC3, STX5, ZDHHC8, BCAT2, TOLLIP, PPIL2, NAA20, NCDN, KLHL22, CTBP1, INTS11, GIT1, ZNHIT1, SUPT5H,
TECPR1, CHMP1A, POLD2, FHIP1B, CD151, THAP4, CCDC106, VEGFB, MLLT1, MICU1, GPR137, BLCAP, AGAP3, VAMP2, SIRT6, ST3GAL3, GAA, GSK3A, CHMP2A, SLC12A4, ZBTB48, FAM50A, CCM2, DHPS, HRAS,
SF3B5, PIGS, USF2, TMEM230, TMEM127, RFNG, BSDC1, MRPL49, MBD1, ZFAND2B, ZNF862, CMTR1, PACS1, CARD19, COG4, PDZD11, PACSIN2, TOM1, TMEM203, CTSA, PPP2R5D, UCK1, NDUFA11, MED15, IFI27L2,
POLL, FAM193B, EIF2B5, DHX16, ARPC1A, PSMC5, SMG5, RASSF1, CHKB, TBC1D13, WASH2P, PIN1, ARAF, GRINA, TMX2, ACOT8, FPGS, TPRA1, STING1, NAA10, POMGNT2, PTPA, BAP1, TMEM63B, ZDHHC5,
IKBKG, RAB40C, GPKOW, NPDC1, GPX1, ARF1, PIP5K1C, DRG2, MED25, MYO1C, ARHGEF17, ACAP3, CHCHD2, DELE1, MRPL38, P4HTM, PTDSS2, RABEP2, LIME1, PACS2, REXO1, ASCC2, ATP5MC2, MTCH1, RAB11B,
RAB24, HABP4, SLC66A2, ABCA2, GSS, SDR39U1, EFEMP2, AAR2, RSAD1, UCKL1, GPAT4, GNB2, TRIM26, MAP2K7, BABAM1, TRMT2A, RUSF1, THRA, TEX261, SLC61A1, ECHS1, ZNF768, CAMKK1, IQSEC2, EGLN2,
IFFO1, CRELD1, NATD1, TRIR, DDX49, CCDC154, INTS15, VPS4A, CRYL1, AGPAT2, HARS2, FAM89B, SRPRA, RIC8A, ARF5, TMEM80, BTN2A1, WASH3P, CLPP, MED29, MAN2C1, ARSA, STARD3, PHETA1, TNPO2
